# Neomycin, kanamycin and gentamicin biosynthesis

Organism: Mus musculus
Source: miEAA, KEGG mature

microRNAs (9):
mmu-miR-181b-5p, mmu-miR-466f-3p, mmu-miR-329-3p, mmu-miR-466m-3p, mmu-miR-384-3p, mmu-miR-1969, mmu-miR-466i-3p, mmu-miR-362-3p, mmu-miR-466o-3p
